# L-dopa decarboxylase activator activity (GO:0036478)

Organism: Homo sapiens
Source: miEAA, GO Annotations indirect mature

microRNAs (12):
hsa-miR-135b-3p, hsa-miR-203a-3p, hsa-miR-222-3p, hsa-miR-26b-5p, hsa-miR-3674, hsa-miR-3929, hsa-miR-4438, hsa-miR-4478, hsa-miR-5680, hsa-miR-6806-5p, hsa-miR-92a-3p, hsa-miR-92b-3p
